Organism: Mus musculus
Source: Mouse Genome Informatics, Mammalian Phenotype annotations of single-gene genotypes

Genes whose perturbation gives this phenotype (1):
- Zic3 (zinc finger protein of the cerebellum 3): Zic3<tm1Jwb>/Zic3<tm1Jwb> PMID:17127413; Zic3<tm1Jwb>/Y PMID:17127413

Phenotype: absent hyoid bone greater horns
absence of the larger and more lateral of the paired processes on either side of the hyoid bone
Identifier: MP:0009916
Synonyms: absent hyoid bone greater cornu; absent hyoid bone superior horns; absent hyoid bone upper horns
Parent terms: is a abnormal hyoid bone greater horn morphology
